Organism: Macaca mulatta
Source: Gene Ontology annotations
Aspect: molecular function
Evidence codes: IBA biological aspect of ancestor; IEA electronic annotation

Genes annotated directly (2):
- NTSR1: enables, IBA; IEA
- NTSR2: enables, IBA; IEA

GO term: G protein-coupled neurotensin receptor activity
Combining with the tridecapeptide neurotensin to initiate a G-protein mediated change in cell activity. A G-protein is a signal transduction molecule that alternates between an inactive GDP-bound and an active GTP-bound state.
Identifier: GO:0016492
Synonyms: G protein coupled neurotensin receptor activity; G-protein coupled neurotensin receptor activity; neurotensin receptor activity, G protein coupled; neurotensin receptor activity, G-protein coupled
Parent terms: is a neuropeptide receptor activity
